GO term: melanosome localization
Species: Sus scrofa
Database: Gene Ontology annotations
Description: Any process in which a melanosome is transported to, and/or maintained in, a specific location within the cell.
Identifier: GO:0032400
Synonyms: melanosome localisation
Parent terms: is a pigment granule localization
Child terms with annotated genes: establishment of melanosome localization (5); melanosome transport (5)
Aspect: biological process
Evidence codes: IEA electronic annotation

Genes annotated directly (1):
- RAB27A (RAB27A, member RAS oncogene family): involved in, IEA

Further genes annotated to more specific terms (5):
- BLOC1S3 (biogenesis of lysosomal organelles complex 1 subunit 3)
- BLOC1S5 (biogenesis of lysosomal organelles complex 1 subunit 5)
- MREG (melanoregulin)
- RAB11A (RAB11A, member RAS oncogene family)
- RAB17 (RAB17, member RAS oncogene family)
